ZNF576 (Homo sapiens): relations recorded in curated interaction databases

ZNF576 interacts with AJUBA (IntAct/BioGRID) [PMID 28514442, 33961781]; AP4B1 (IntAct/BioGRID) [PMID 25416956, 31515488, 32296183]; ARPC3 (IntAct/BioGRID) [PMID 32296183]; GAPDHS (BioGRID) [PMID 33961781]; HNF4A (BIND) [PMID 14988562]; KRT15 (IntAct/BioGRID) [PMID 25416956]; LIMD1 (IntAct/BioGRID) [PMID 28514442, 33961781]; MAGEA4 (IntAct/BioGRID) [PMID 32296183]; MAPKAPK5 (IntAct/BioGRID) [PMID 21988832]; PDLIM7 (IntAct/BioGRID) [PMID 28514442, 33961781]; PICK1 (IntAct/BioGRID) [PMID 32296183]; POGZ (IntAct/BioGRID) [PMID 28514442, 33961781]; PPP1R27 (IntAct) [PMID 32296183]; RARG (IntAct/BioGRID) [PMID 21988832]; RBBP6 (IntAct/BioGRID) [PMID 28514442, 33961781]; SH3GLB1 (IntAct/BioGRID) [PMID 25416956, 32296183]; SUOX (IntAct/BioGRID) [PMID 21988832]; TLE5 (IntAct/BioGRID) [PMID 25416956]; TRIP6 (BioGRID) [PMID 33961781]; UPF1 (IntAct/BioGRID) [PMID 28514442]; VBP1 (IntAct/BioGRID) [PMID 32296183]; ZBED1 (IntAct/BioGRID) [PMID 28514442, 33961781]; ZBTB10 (IntAct/BioGRID) [PMID 28514442, 33961781]; ZBTB33 (IntAct/BioGRID) [PMID 28514442, 33961781]; ZBTB40 (IntAct/BioGRID) [PMID 28514442, 33961781].
ZNF576 interacts with ZNF446 (IntAct/BioGRID) [PMID 28514442, 33961781]; ZNF618 (IntAct/BioGRID) [PMID 28514442, 33961781].